Gene set: TBP
Organism: Homo sapiens
Source: Harmonizome dataset ChEA Transcription Factor Targets
Set type: transcription factor
Association: target gene-transcription factor associations from low-throughput or high-throughput transcription factor functional studies
Measurement: association by data aggregation
TATA box binding protein. Initiation of transcription by RNA polymerase II requires the activities of more than 70 polypeptides. The protein that coordinates these activities is transcription factor IID (TFIID), which binds to the core promoter to position the polymerase properly, serves as the scaffold for assembly of the remainder of the transcription complex, and acts as a channel for regulatory signals. TFIID is composed of the TATA-binding protein (TBP) and a group of evolutionarily conserved proteins known as TBP-associated factors or TAFs. TAFs may participate in basal transcription, serve as coactivators, function in promoter recognition or modify general transcription factors (GTFs) to facilitate complex assembly and transcription initiation. This gene encodes TBP, the TATA-binding protein. A distinctive feature of TBP is a long string of glutamines in the N-terminus. This region of the protein modulates the DNA binding activity of the C terminus, and modulation of DNA binding affects the rate of transcription complex formation and initiation of transcription. The number of CAG repeats encoding the polyglutamine tract is usually 32-39, and expansion of the number of repeats increases the length of the polyglutamine string and is associated with spinocerebellar ataxia 17, a neurodegenerative disorder classified as a polyglutamine disease. Two transcript variants encoding different isoforms have been found for this gene. [provided by RefSeq, Feb 2010] (NCBI Entrez Gene Database, 6908)
Link: http://www.ncbi.nlm.nih.gov/gene/6908

Genes (822):
ABCF3 ABT1 ACBD4 ACHE ACTR1A ACTRT3 ADAMTS4 ADD3 ADHFE1 AEBP2 AGER AGPAT1 AGPAT2 AGPAT3 AGRP AIP AJM1 AKAP3 ALDOA ALKBH4 ALOXE3 AMMECR1L AMOTL2 ANAPC5 ANG
ANKRD24 ANKRD34A ANO8 ANP32A AP2B1 APBA3 APBB3 APOA2 APOF ARCN1 ARF5 ARFIP2 ARHGEF40 ARID1A ARL14EP ARL6IP5 ARMC9 ARMH3 ARPC5 ARPC5L ARRDC3 ARSA ARVCF ASCC1 ASPDH
ASPSCR1 ATF5 ATG2A ATG9A ATP5F1D ATP5IF1 ATP5PB ATP6V0A1 ATP6V1G2 ATXN2L ATXN7L3 AUP1 AURKB B3GALT4 B4GALT2 BAHCC1 BAZ2A BBC3 BBX BCL2L11 BCL6 BCL9L BCORL1 BDNF BIRC2
BKGD BMI1 BMPR2 BNIP3 BORCS6 BPNT1 BRD1 BRD2 BRICD5 BRMS1 BSCL2 BTK BTN1A1 BUD23 C14orf93 C17orf75 C18orf32 C19orf25 C2orf68 C9orf50 CA5A CACNB1 CAGE1 CAMKMT CAPNS1
CAPRIN1 CAPZB CARS2 CASP9 CAST CATSPER2 CATSPERH CATSPERZ CBARP CBX4 CCDC106 CCND3 CCR10 CD68 CD74 CD80 CDKL3 CDKN1A CDKN2C CEBPB CEP135 CEP76 CERS2 CERT1 CFL1
CHAF1A CHCHD1 CHCHD10 CHD2 CHD4 CHMP2A CIAO2A CIC CILK1 CIMAP1B CISD1 CITED2 CKS1B CLDN6 CLDND2 CLEC11A CLEC16A CLK4 CNGA4 CNN2 CNOT11 CNOT12 CNOT6L CNOT7 CNPPD1
CNTNAP1 COASY COL4A1 COL4A2 COMMD5 COQ10A COQ8A COQ8B CORO7 CPEB2 CPEB4 CPNE3 CPSF1 CPT1A CPT1B CRACR2B CSPP1 CSRNP1 CTDSP1 CTNND1 CTRL CUL7 CWC25 CYB5R3 DAB2IP
DALRD3 DBP DCPH1 DDIT3 DDX19B DDX5 DEDD2 DFFA DGCR2 DGKA DHODH DHPS DLAT DLG4 DNAJA3 DNAJB14 DNAJC12 DNAJC2 DNAJC4 DNAJC7 DNAJC9 DNASE1L1 DOT1L DPH2 DQX1
DTYMK DUSP12 DUSP13B DVL2 EBF1 EBF3 ECE2 EEF1D EEF2 EEF2K EFNA1 EHBP1L1 EHD1 EIF3E ELOVL6 ENO3 ENTR1 EPRS1 ERRFI1 ESCO2 EXOC3L1 FABP4 FAM174C FAM90A1 FANCM
FASTK FBXL22 FBXO24 FBXW2 FBXW7 FDFT1 FIBP FIRRM FKBP5 FKBP8 FKBPL FLOT1 FLT3LG FMC1 FOXG1 FOXO3 FSD2 FUS G6PC3 GABARAP GAK GALE GAMT GANAB GANC
GAPDH GAPVD1 GCAT GCLC GDF9 GET3 GHR GINS1 GIT2 GLYR1 GNAS GNG3 GPAA1 GPANK1 GPR108 GPR137 GPR180 GPR84 GPSM3 GRIK5 GRN GSN GSTP1 GTF2A1 GTPBP1
H1-1 H1-3 H1-5 H1-6 H2AC11 H2AC14 H2AC21 H2AC4 H2AC8 H2AJ H2BC11 H2BC12 H2BC13 H2BC6 H2BC7 H2BC8 H2BC9 H2BP2 H3C1 H3C10 H3C11 H3C2 H3C4 H3C8 H4C1
H4C12 H4C2 H4C4 H4C6 H4C8 H4C9 HCFC1R1 HCN3 HES1 HES7 HEXIM1 HEXIM2 HIVEP1 HIVEP2 HLA-DMA HMGCR HNRNPA2B1 HNRNPDL HNRNPK HNRNPL HOMER1 HOXA1 HOXA2 HOXA6 HOXA7
HRAS HSD17B1 HSD17B8 HSF2BP HSPB6 HSPB8 HTRA2 IARS2 IER2 IFNA13 IFT46 IKBKG IL23A IL4I1 IMP4 IMPDH1 INCENP ING1 INSIG2 INTS2 INTS5 IPMK IQCE IRF2 IRF2BPL
IRX5 ITPKC JMJD8 JOSD1 JUNB KANSL3 KAT2B KAZALD1 KCNAB3 KDM2A KDM6B KIAA2013 KIF5A KIFC2 KLF13 KLF9 KLHL10 KRIT1 L3MBTL3 LARGE1 LARGE2 LARP4 LASP1 LETM2 LFNG
LGALS8 LIG4 LIPE LMO4 LNX2 LOC102288414 LOC646862 LPXN LRRC24 LRRC28 LRRC56 LRRC58 LRRC8D LRTOMT LSM14B LTBP3 LURAP1L LZTS2 MADCAM1 MAMDC4 MAP1LC3B MAP2K7 MAP3K12 MAP7D1 MAPK14
MARF1 MAT2B MAZ MBD3 MBD6 MBOAT7 MCRS1 MDC1 MDM4 MEF2D MEIS1 MEIS2 METAP2 METRN MGAT1 MIA2 MICOS13 MIDN MIEF2 MKNK2 MLLT10 MLX MMP14 MMS22L MOK
MORF4L2 MPG MPHOSPH8 MPHOSPH9 MPST MPZ MRAP MRPL36 MRPL53 MRPL54 MRPS21 MTFP1 MTFR1L MTHFR MTMR2 MTOR MTUS1 MTVR2 MUS81 MYADM MYC MYL6 MYL6B MYNN MYT1
NAB2 NABP2 NACC1 NADK NCOR1 NDE1 NDUFA13 NDUFB10 NEDD4L NEMF NFATC1 NFATC4 NFE2L1 NFIC NFIL3 NHLRC4 NKIRAS2 NME3 NOAZFP NOP56 NPHP1 NR1D1 NR2F1 NR2F2 NR3C1
NRBP1 NSD3 NUDT15 NUP160 NUP43 NUP62 NUTM1 OCEL1 ORMDL3 OSER1 P2RX3 PAPSS1 PARK7 PARN PARP6 PASK PBX2 PCGF2 PCNX3 PDE6D PDE6G PDLIM2 PEDS1 PER1 PEX14
PEX16 PFKFB3 PHETA2 PHF12 PHF20L1 PHF21A PHF23 PHOSPHO2 PIDD1 PIERCE1 PIGL PIGQ PIM1 PIP4P1 PITPNM1 PITX3 PKD2L2 PKM PKN1 PLA2G12A PLA2G4B PLAGL2 PLEC PLEKHA3 PLEKHA4
PLEKHG2 PLEKHH3 PLEKHJ1 PLEKHM2 PLIN1 PLIN4 PLTP PLXDC1 PLXNA3 PNPLA2 POLR1A POLR3A POLR3E PPIL1 PPP1R14B PPP1R18 PPP1R9B PRADC1 PRAM1 PRKACA PRMT1 PRMT7 PROCA1 PROX2 PRPF38B
PRR12 PRR14 PRRT2 PRRX1 PSAT1 PSD PSMB1 PSMB3 PSMC2 PTCH1 PTGR3 PTMA PTPN6 PUM3 PUS7 RAB11B RAB23 RAB3A RAB41 RAB43 RABEPK RABGGTB RAD51B RAD9A RARA
RBBP9 RBM25 RBM3 RBM39 RBM7 RBPJ REX1BD RHBDF1 RHBDL1 RHOF RIMOC1 RINT1 RIOK2 RIPOR1 RMI1 RMND1 RMP64 RNASE4 RNASEH2A RNASEK RND2 RND3 RNF151 RNF26 RNF34
RNF41 RNF5 RNH1 RPL13A RPL18 RPL23A RPL35 RPL35A RPL36 RPL3L RPL8 RPS11 RPS18 RPS2 RPS4X RPS6KA5 RPSA RRAS RRS1 RS1 RUVBL2 S100A1 S100A5 S1PR4 SACK1E
SAMD10 SAMD4A SANBR SARS1 SBNO2 SCAF1 SCD5 SCO1 SCRN3 SEC16A SEC23A SEC23IP SEC61A1 SERF1A SET SETD1B SGMS1 SH3GLB2 SH3PXD2A SHC1 SHISA5 SIN3A SIPA1L1 SIRT4 SLC11A2
SLC12A6 SLC25A22 SLC26A8 SLC31A2 SLC35C1 SLC35G6 SLC37A4 SLC5A5 SLC75A1 SLIT2 SLX4 SMAD6 SMARCD2 SMARCD3 SMTNL1 SNX21 SORBS1 SOS1 SPAG8 SPATA18 SPATA25 SPG7 SPHK2 SPPL2B SPRY2
SPSB2 SPSB3 SREK1 SRGAP2 SRPRA SSC4D STAG2 STAP2 STAT5A STK4 STPG3 STX16 SUPT7L SURF1 SURF2 SYVN1 TAF12 TAF1D TAFAZZIN TARDBP TATDN1 TBP TBX1 TCAM1P TCF3
TCF4 TDRD1 TEKT2 TEX38 TFAP2A TGIF1 THAP11 THOC6 TKFC TKT TLCD1 TLCD3B TLE1 TLE3 TMED2 TMEM107 TMEM134 TMEM151A TMEM214 TMEM238 TMEM253 TMEM258 TMEM38A TMEM79 TMEM80
TMEM82 TMTC4 TMUB1 TNFRSF12A TNFSF13 TNNC1 TNRC18 TNS2 TOB2 TOR1AIP1 TOR1AIP2 TP53I13 TRAPPC3 TRAPPC6B TRAPPC9 TRIM41 TRIM47 TRIM7 TRIM8 TRIP10 TRMT1 TSEN34 TSHZ1 TSKU TSPAN10
TSPO TSPYL2 TSSK1B TTC14 TTC23 TUBB TUBB6 TWNK TXNDC9 TXNRD1 TXNRD2 TYMP TYW1 UBAP2L UBB UBC UBE2G1 UBE2G2 UBN1 UBTF UBXN6 UIMC1 UNC45B URI1 USF1
USP19 USP21 VARS2 VEGFA VIM VIPAS39 VMAC VPREB1 WARS1 WBP1 WIZ WNK1 WRAP53 XBP1 XRCC3 YWHAZ ZBTB18 ZBTB3 ZBTB7B ZBTB7C ZC3H10 ZC3H12A ZCCHC14 ZCCHC7 ZCWPW1
ZEB2 ZFP36 ZFP36L1 ZFTRAF1 ZKSCAN5 ZNF142 ZNF184 ZNF2 ZNF263 ZNF503 ZNF513 ZNF524 ZNF692 ZNF710 ZNF740 ZNF787 ZNHIT2 ZNRD2 ZSCAN25 ZSCAN30 ZSWIM8 ZUP1
